Phenotype: Limited wrist extension
Species: Homo sapiens
Database: Human Phenotype Ontology gene annotations
Identifier: HP:0006251
Parent terms: is a Limited wrist movement

Genes with this phenotype in their diseases (5):
- COL13A1 (collagen type XIII alpha 1 chain): Synaptic congenital myasthenic syndrome (ORPHA:98915, very rare)
- COLQ (collagen like tail subunit of asymmetric acetylcholinesterase): Synaptic congenital myasthenic syndrome (ORPHA:98915, very rare)
- GNE (glucosamine (UDP-N-acetyl)-2-epimerase/N-acetylmannosamine kinase): GNE myopathy (ORPHA:602, frequent)
- LAMB2 (laminin subunit beta 2): Synaptic congenital myasthenic syndrome (ORPHA:98915, very rare)
- PIEZO2 (piezo type mechanosensitive ion channel component 2): arthrogryposis- oculomotor limitation-electroretinal anomalies syndrome (OMIM:108145, 3/3)
